Set: CAPAN1 PANCREAS
Species: Homo sapiens
Database: Enrichr library Cancer Cell Line Encyclopedia
Set type: genes highly expressed in a cancer cell line relative to other lines
Resource: https://portals.broadinstitute.org/ccle/home

Genes (99):
- SERPINA4 (serpin family A member 4)
- RNASE1 (ribonuclease A family member 1, pancreatic)
- AGBL3 (AGBL carboxypeptidase 3)
- TMEM51-AS1 (TMEM51 antisense RNA 1)
- CHMP1A (charged multivesicular body protein 1A)
- FAM169BP (family with sequence similarity 169 member B, pseudogene)
- ADH1C (alcohol dehydrogenase 1C (class I), gamma polypeptide)
- PPP1R1B (protein phosphatase 1 regulatory inhibitor subunit 1B)
- DUOXA2 (dual oxidase maturation factor 2)
- EGR4 (early growth response 4)
- LMTK2 (lemur tail kinase 2)
- BPIFB1 (BPI fold containing family B member 1)
- EPS8L3 (EPS8 signaling adaptor L3)
- CAPN5 (calpain 5)
- CTSE (cathepsin E)
- VNN1 (vanin 1)
- CHST4 (carbohydrate sulfotransferase 4)
- SLC6A20 (solute carrier family 6 member 20)
- TAAR1 (trace amine associated receptor 1)
- PIGR (polymeric immunoglobulin receptor)
- RARRES1 (retinoic acid receptor responder 1)
- OLFM4 (olfactomedin 4)
- SPINK1 (serine peptidase inhibitor Kazal type 1)
- CAPN8 (calpain 8)
- ACOXL (acyl-CoA oxidase like)
- SLC15A1 (solute carrier family 15 member 1)
- SFTA2 (surfactant associated 2)
- SLC16A5 (solute carrier family 16 member 5)
- LY6S-AS1 (LY6S antisense RNA 1)
- SULT1C2 (sulfotransferase family 1C member 2)
- RNF39 (ring finger protein 39)
- VIPR1 (vasoactive intestinal peptide receptor 1)
- CPNE7 (copine 7)
- LINC03040 (long independently transcribed non-coding RNA 3040)
- KRT23 (keratin 23)
- TRAK1 (trafficking kinesin protein 1)
- LOC339874
- GCOM1 (GCOM1, MYZAP-POLR2M combined locus)
- BCL2L15 (BCL2 like 15)
- LOC100506802
- CXCL5 (C-X-C motif chemokine ligand 5)
- BTBD16 (BTB domain containing 16)
- JPH3 (junctophilin 3)
- LOC100507642
- MUC4 (mucin 4, cell surface associated)
- TFF2 (trefoil factor 2)
- SAV1 (salvador family WW domain containing protein 1)
- TNNC1 (troponin C1, slow skeletal and cardiac type)
- SNCG (synuclein gamma)
- TK2 (thymidine kinase 2)
- SLC26A9 (solute carrier family 26 member 9)
- UNC5A (unc-5 netrin receptor A)
- CFB (complement factor B)
- CFAP69 (cilia and flagella associated protein 69)
- VCAM1 (vascular cell adhesion molecule 1)
- KLHDC7B (kelch domain containing 7B)
- SLC52A3 (solute carrier family 52 member 3)
- PPP1R36 (protein phosphatase 1 regulatory subunit 36)
- TNNI3 (troponin I3, cardiac type)
- FNDC11 (fibronectin type III domain containing 11)
- DMBT1 (deleted in malignant brain tumors 1)
- POU2AF3 (POU class 2 homeobox associating factor 3)
- ALPG (alkaline phosphatase, germ cell)
- FAM3B (FAM3 metabolism regulating signaling molecule B)
- DEFB1 (defensin beta 1)
- CDK5RAP3 (CDK5 regulatory subunit associated protein 3)
- VILL (villin like)
- PSCA (prostate stem cell antigen)
- ALPK3 (alpha kinase 3)
- SPIRE2 (spire type actin nucleation factor 2)
- OPN1SW (opsin 1, short wave sensitive)
- TRIM31 (tripartite motif containing 31)
- PADI1 (peptidyl arginine deiminase 1)
- SACK1E (scaffolding CK1 anchoring protein E)
- PDE4C (phosphodiesterase 4C)
- DUOX2 (dual oxidase 2)
- UGT1A8 (UDP glucuronosyltransferase family 1 member A8)
- RIPOR3 (RIPOR family member 3)
- ACSF2 (acyl-CoA synthetase family member 2)
- CCDC152 (coiled-coil domain containing 152)
- UBD (ubiquitin like modifier D)
- LIPC (lipase C, hepatic type)
- NMUR2 (neuromedin U receptor 2)
- MUC5AC (mucin 5AC, oligomeric mucus/gel-forming)
- AGFG2 (ArfGAP with FG repeats 2)
- DNAH2 (dynein axonemal heavy chain 2)
- PLXNB1 (plexin B1)
- AGR3 (anterior gradient 3, protein disulphide isomerase family member)
- SKAP1 (src kinase associated phosphoprotein 1)
- TNFAIP2 (TNF alpha induced protein 2)
- S100A5 (S100 calcium binding protein A5)
- SPNS2 (SPNS lysolipid transporter 2, sphingosine-1-phosphate)
- HSD17B2 (hydroxysteroid 17-beta dehydrogenase 2)
- CCDC198 (coiled-coil domain containing 198)
- ANXA10 (annexin A10)
- ATP10B (ATPase phospholipid transporting 10B (putative))
- ZNF662 (zinc finger protein 662)
- ERN2 (endoplasmic reticulum to nucleus signaling 2)
- C15orf62 (chromosome 15 open reading frame 62)
